Organism: Homo sapiens
Source: Harmonizome
Biomolecular interactions between metabolites and proteins, such as processing enzymes, curated from literature

3-Methyl-2-oxovaleric acid: BCAT1, BCAT2, BCKDHA, BCKDHB, IL4I1
  A 2-oxo monocarboxylic acid that is valeric acid carrying oxo- and methyl substituents at C-2 and C-3, respectively. An alpha-keto acid analogue and metabolite of isoleucine in man, animals and bacteria. Used as a clinical marker for maple syrup urine disease (MSUD). (Chemical Entities of Biological Interest Ontology, CHEBI_35932)
D-Fructose 2,6-bisphosphate: PFKFB1, PFKFB2, PFKFB3, PFKFB4, TIGAR
CL(18:1(11Z)/18:1(11Z)/18:1(11Z)/18:2(9Z,12Z)): APOH, CRLS1, LCLAT1
7a,12a-Dihydroxy-5a-cholestan-3-one: SRD5A1, SRD5A2
N-Acetylneuraminate 9-phosphate: NANP, NANS
2-Methyl-1-hydroxypropyl-ThPP: BCKDHA, BCKDHB
Benzoyl-CoA: ACAA1, GLYAT, HADHB
  An aroyl-CoA that results from the formal condensation of the thiol group of coenzyme A with the carboxy group of benzoic acid. (Chemical Entities of Biological Interest Ontology, CHEBI_15515)
N-Formyl-L-glutamic acid: FTCD
  A N-formyl amino acid that has formula C6H9NO5. (Chemical Entities of Biological Interest Ontology, CHEBI_48309)
Coniferyl alcohol: PRDX6
Rifabutin: CYP1A2, CYP3A4, HSP90AA1
Xylulose 5-phosphate: RPE, TKT, TKTL1, TKTL2, XYLB
  A xylulose phosphate carrying a phospahte group at position 5. It is an intermediate metabolite in the pentose phosphate pathway. (Chemical Entities of Biological Interest Ontology, CHEBI_27354)
Mycophenolic acid O-acyl-glucuronide: ABHD10
  A carboxylic ester resulting from the formal condensation of the carboxylic acid group of mycophenolic acid with the anomeric hydroxy group of beta-D-glucuronic acid. (Chemical Entities of Biological Interest Ontology, CHEBI_64689)
Formyl-5-hydroxykynurenamine: IDO1, IDO2
  A hydroxykynurenamine that is 5-hydroxykynurenamine with the hydrogen on the aryl amine replaced by a formyl group. (Chemical Entities of Biological Interest Ontology, CHEBI_28736)
Trimethylamine N-oxide: FMO1, FMO2, FMO3, FMO4, FMO5
  An N-oxide derived from triethylamine. (Chemical Entities of Biological Interest Ontology, CHEBI_15724)
Octane: CYP4A11, CYP4A22
  A straight chain alkane composed of 8 carbon atoms. (Chemical Entities of Biological Interest Ontology, CHEBI_17590)
7a-Hydroxy-cholestene-3-one: AKR1D1, CYP8B1, HSD3B7
cis-4-Hydroxy-D-proline: DAO
  D-proline in which a hydrogen at the 4-position of the pyrrolidine ring is substituted by a hydroxy group (R-configuration). (Chemical Entities of Biological Interest Ontology, CHEBI_16231)
albendazole S-oxide: CYP3A4
  A sulfoxide that has formula C12H15N3O3S. (Chemical Entities of Biological Interest Ontology, CHEBI_16959)
2-Polyprenyl-3-methyl-6-methoxy-1,4-benzoquinone: COQ5, COQ7
D-Maltose: AGL, AMY1A, AMY2B, GAA, GANC, MGAM
5-Formiminotetrahydrofolic acid: FTCD
N-Methyl-D-aspartic acid: AKAP9, ARHGAP32
  An aspartic acid derivative having an N-methyl substituent and D-configuration. (Chemical Entities of Biological Interest Ontology, CHEBI_31882)
Atracurium: CHRNA2
  A diester compound consisting of pentane-1,5-diol with both hydroxyls bearing 3-[1-(3,4-dimethoxybenzyl)-6,7-dimethoxy-2-methyl-3,4-dihydroisoquinolinium-2(1H)-yl]propanoyl groups. (Chemical Entities of Biological Interest Ontology, CHEBI_2914)
2-Hexaprenyl-3-methyl-6-methoxy-1,4 benzoquinone: COQ5, COQ7
7alpha-Hydroxypregnenolone: CYP7B1
  A corticosteroid hormone that has formula C21H32O3. (Chemical Entities of Biological Interest Ontology, CHEBI_81467)
Hydrogen phosphate: PDK1, PDK3, PDK4, PDP1, PDP2
  A phosphate ion that is the conjugate base of dihydrogenphosphate. (Chemical Entities of Biological Interest Ontology, CHEBI_43474)
5'-phosphoribosyl-a-N-formylglycineamidine: GART
Uridine 2'-phosphate: CNP
  A pyrimidine ribonucleoside 2'-monophosphate having uracil as the nucleobase (Chemical Entities of Biological Interest Ontology, CHEBI_28070)
D-Lactic acid: HAGH, HAGHL, LDHD, SLC16A1, SLC16A3, SLC16A7
Hippuric acid: GLYAT, GLYATL1, GLYATL2, GLYATL3

Collection: HMDB Metabolites of Enzymes
